MP_DECREASED_RETINA_ROD_CELL_NUMBER
Mus musculus, MSigDB 2026.2.Mm, Mammalian Phenotype Ontology

reduced number of one of the photoreceptor cell types of the vertebrate retina, in which the photopigment is in stacks of membranous disks separate from the outer cell membrane

Exact source: MP:0008453

Members (16):
- Fos (Fos proto-oncogene, AP-1 transcription factor subunit)
- Prph2 (peripherin 2)
- Rorb (RAR-related orphan receptor beta)
- Nrl (neural retina leucine zipper gene)
- Bbs2 (Bardet-Biedl syndrome 2)
- Rd3 (retinal degeneration 3)
- Epor (erythropoietin receptor)
- Mef2d (myocyte enhancer factor 2D)
- Pde6b (phosphodiesterase 6B, cGMP, rod receptor, beta polypeptide)
- Mitf (melanogenesis associated transcription factor)
- Ubb (ubiquitin B)
- Atoh7 (atonal bHLH transcription factor 7)
- Rtbdn (retbindin)
- Rho (rhodopsin)
- Bsg (basigin)
- Kcnv2 (potassium channel, subfamily V, member 2)
